Otospermophilus beecheyi: curated Gene Ontology annotations
Source: UniProt-GOA
Evidence codes: ISS sequence or structural similarity

DNA damage response (biological process, GO:0006974)
- TP53 (Cellular tumor antigen p53): involved in, ISS

circadian behavior (biological process, GO:0048512)
- TP53: involved in, ISS

entrainment of circadian clock by photoperiod (biological process, GO:0043153)
- TP53: involved in, ISS

negative regulation of DNA-templated transcription (biological process, GO:0045892)
- TP53: involved in, ISS

positive regulation of transcription by RNA polymerase II (biological process, GO:0045944)
- TP53: involved in, ISS

centrosome (cellular component, GO:0005813)
- TP53: located in, ISS

cytoplasm (cellular component, GO:0005737)
- TP53: located in, ISS

endoplasmic reticulum (cellular component, GO:0005783)
- TP53: located in, ISS

mitochondrial inner membrane (cellular component, GO:0005743)
- MT-CYB (Cytochrome b): located in, ISS

mitochondrial matrix (cellular component, GO:0005759)
- TP53: located in, ISS

mitochondrion (cellular component, GO:0005739)
- TP53: located in, ISS

nucleus (cellular component, GO:0005634)
- TP53: located in, ISS

DNA-binding transcription factor activity, RNA polymerase II-specific (molecular function, GO:0000981)
- TP53: enables, ISS

RNA polymerase II cis-regulatory region sequence-specific DNA binding (molecular function, GO:0000978)
- TP53: enables, ISS

molecular condensate scaffold activity (molecular function, GO:0140693)
- TP53: enables, ISS

promoter-specific chromatin binding (molecular function, GO:1990841)
- TP53: enables, ISS
